Organism: Homo sapiens
Source: DGIdb

Targets (5):
- FEN1 (flap structure-specific endonuclease 1): DTC
- TAAR1 (trace amine associated receptor 1): DTC
- ATAD5 (ATPase family AAA domain containing 5): DTC
- POLB (DNA polymerase beta): DTC
- KDM4A (lysine demethylase 4A): DTC

Compound: TCMDC-124381
